# L-leucine binding

Organism: Gallus gallus
Source: Gene Ontology annotations
Aspect: molecular function
Evidence codes: IBA biological aspect of ancestor; IEA electronic annotation

Binding to L-leucine, 2-amino-4-methylpentanoic acid.

Genes annotated directly (5):
- SESN1 (sestrin 1): enables, IBA; IEA
- SESN2 (sestrin 2): enables, IBA; IEA
- SESN3 (sestrin 3): enables, IBA
- SESN4 (sestrin 4): enables, IBA
- UBR1 (ubiquitin protein ligase E3 component n-recognin 1): enables, IEA

Identifier: GO:0070728
Parent terms: is a amino acid binding; is a carboxylic acid binding; is a cation binding
